absent oculomotor nerve
Mus musculus, Mouse Genome Informatics, Mammalian Phenotype annotations of single-gene genotypes

absence of the third cranial nerve, which normally sends motor fibers to the levator muscles of the eyelid and to the superior rectus, inferior rectus, and inferior oblique muscles of the eye

Identifier: MP:0001062
Synonyms: absence of oculomotor nerve; absent CN-III nerve
Parent terms: is a abnormal oculomotor nerve morphology

Genes whose perturbation gives this phenotype (4):
- Rpgrip1l (Rpgrip1-like): Rpgrip1l<tm1a(EUCOMM)Wtsi>/Rpgrip1l<tm1a(EUCOMM)Wtsi>
- En1 (engrailed 1): En1<tm1Alj>/En1<tm1Alj> PMID:7925010
- B9d2 (B9 protein domain 2): B9d2<tm1a(EUCOMM)Wtsi>/B9d2<tm1a(EUCOMM)Wtsi>
- Tfap2a (transcription factor AP-2, alpha): Tfap2a<tm1Will>/Tfap2a<tm1Will> PMID:8622766
